Organism: Danio rerio
Source: FishEnrichr library GO Biological Process GeneRIF Predicted zscore
Set type: genes predicted for the term from their co-expression with genes already linked to it

Genes (77):
diras1a, irx1b, atp6v1aa, atp6v1b2b, avpr1ab, maptb, stmn4, LOC100149700, kif5aa, elovl4a, mapk8b, flot1a, sema6a, msi2b, sim1a, spred2b, slc4a1b, ifng1r, kif1b, nr4a3, dner, sfrp5, vamp2, clcn2b, lmx1bb,
clstn1, pth4, appa, asic1a, nr5a1a, fgf1a, cacna1ab, celf2, wnt2, pthlha, rac3b, twsg1a, appb, mycbp2, slc17a7a, gabrb2a, elavl4, snap25a, atp6v0cb, hsp90aa1.2, slit2, fez1, mapk8ip3, nsfa, npas4a,
aicda, cplx2a, ptmaa, slc8a4a, lmo4b, ndr2, islr2, fgf20b, zic3, gcgrb, pou4f2, hsp70.3, atp6v1h, kctd12.1, tcf7l2, nanos1, zic1, zic2a, pcdh15a, cds2, c1qtnf4, cdk5r1b, per1b, elmo1, fat1a,
kidins220b, nptx2a

Gene set: protein palmitoylation (GO:0018345)
